Organism: Homo sapiens
Source: INOH, ConsensusPathDB

Genes (51):
- ABAT (4-aminobutyrate aminotransferase)
- AICDA (activation induced cytidine deaminase)
- AK3 (adenylate kinase 3)
- CAD (carbamoyl-phosphate synthetase 2, aspartate transcarbamylase, and dihydroorotase)
- CANT1 (calcium activated nucleotidase 1)
- CDA (cytidine deaminase)
- CMPK1 (cytidine/uridine monophosphate kinase 1)
- CPS1 (carbamoyl-phosphate synthase 1)
- CTPS1 (CTP synthase 1)
- CTPS2 (CTP synthase 2)
- DCK (deoxycytidine kinase)
- DCTD (dCMP deaminase)
- DHODH (dihydroorotate dehydrogenase (quinone))
- DPYD (dihydropyrimidine dehydrogenase)
- DPYS (dihydropyrimidinase)
- DTYMK (deoxythymidylate kinase)
- DUT (deoxyuridine triphosphatase)
- ENTPD1 (ectonucleoside triphosphate diphosphohydrolase 1)
- ENTPD3 (ectonucleoside triphosphate diphosphohydrolase 3)
- ENTPD4 (ectonucleoside triphosphate diphosphohydrolase 4)
- ENTPD5 (ectonucleoside triphosphate diphosphohydrolase 5)
- ENTPD6 (ectonucleoside triphosphate diphosphohydrolase 6)
- ITPA (inosine triphosphatase)
- NME1 (NME/NM23 nucleoside diphosphate kinase 1)
- NME1-NME2 (NME1-NME2 readthrough)
- NME2 (NME/NM23 nucleoside diphosphate kinase 2)
- NME3 (NME/NM23 nucleoside diphosphate kinase 3)
- NME4 (NME/NM23 nucleoside diphosphate kinase 4)
- NME5 (NME/NM23 family member 5)
- NME6 (NME/NM23 nucleoside diphosphate kinase 6)
- NME7 (NME/NM23 family member 7)
- NT5C (5', 3'-nucleotidase, cytosolic)
- NT5C1B (5'-nucleotidase, cytosolic IB)
- NT5C1B-RDH14 (NT5C1B-RDH14 readthrough)
- NT5C2 (5'-nucleotidase, cytosolic II)
- NT5C3A (5'-nucleotidase, cytosolic IIIA)
- NT5E (5'-nucleotidase ecto)
- NT5M (5',3'-nucleotidase, mitochondrial)
- PRPS1L1 (phosphoribosyl pyrophosphate synthetase 1 like 1)
- PRPS2 (phosphoribosyl pyrophosphate synthetase 2)
- RRM1 (ribonucleotide reductase catalytic subunit M1)
- RRM2 (ribonucleotide reductase regulatory subunit M2)
- TK1 (thymidine kinase 1)
- TK2 (thymidine kinase 2)
- TYMP (thymidine phosphorylase)
- TYMS (thymidylate synthetase)
- UCK1 (uridine-cytidine kinase 1)
- UCK2 (uridine-cytidine kinase 2)
- UMPS (uridine monophosphate synthetase)
- UPB1 (beta-ureidopropionase 1)
- UPP1 (uridine phosphorylase 1)

Pathway: Pyrimidine nucleotides nucleosides metabolism
